Disease: Floating-Harbor syndrome
Species: Homo sapiens
Database: Rat Genome Database disease ontology annotations
Description: A syndrome characterized by growth retardation, proportionate short stature, delayed bone age, delayed speech development and facial features including triangular shape, deep-set eyes, long eyelashes, bulbous nose, wide columella, short philtrum, and thin lips that has material basis in heterozygous mutation in the SRCAP gene on chromosome 16p11.2.
Identifier: DOID:0111358
Synonyms: FLHS; Leisti-Hollander-Rimoin syndrome; Pelletier-Leisti syndrome
Parent terms: is a autosomal dominant disease; is a ventricular septal defect; is a syndrome; is a Growth Disorders; is a Multiple Abnormalities; is a Craniofacial Abnormalities
Evidence codes: EXP inferred from experiment; IAGP association of genotype and phenotype

Genes annotated directly (2):
- NCDN (neurochondrin): IAGP from ClinVar PMID:25741868
- SRCAP (Snf2 related CREBBP activator protein): EXP from CTD; IAGP from ClinVar; IAGP from OMIM; 10 more
